RP1-12G14.7
Homo sapiens, miEAA, NPInter mature

microRNAs (9):
- hsa-miR-133b
- hsa-miR-151a-3p
- hsa-miR-874-3p
- hsa-miR-455-3p
- hsa-miR-431-5p
- hsa-miR-9-5p
- hsa-miR-433-3p
- hsa-miR-212-5p
- hsa-miR-140-3p
